Organism: Homo sapiens
Source: DisGeNET, all sources
Class: Disease or Syndrome

Score below 0.1, mostly text-mined (13):
- BCL2 (BCL2 apoptosis regulator)
- BTF3P11 (basic transcription factor 3 pseudogene 11)
- RUNX2 (RUNX family transcription factor 2)
- DMD (dystrophin)
- DNMT1 (DNA methyltransferase 1)
- TNFRSF11B (TNF receptor superfamily member 11b)
- SMN1 (survival of motor neuron 1, telomeric)
- SMN2 (survival of motor neuron 2, centromeric)
- BEST1 (bestrophin 1)
- DKK4 (dickkopf Wnt signaling pathway inhibitor 4)
- LGR4 (leucine rich repeat containing G protein-coupled receptor 4)
- H19 (H19 imprinted maternally expressed transcript)
- RSPO1 (R-spondin 1)

Disease: Disuse osteoporosis
UMLS: C0152256
